Organism: Homo sapiens
Source: Enrichr library Orphanet Augmented 2021
Set type: genes associated with a disease
Resource: http://www.orphadata.org/

Genes (101):
- ABRA (actin binding Rho activating protein)
- ACTA1 (actin alpha 1, skeletal muscle)
- ACTC1 (actin alpha cardiac muscle 1)
- ACTN2 (actinin alpha 2)
- APOBEC2 (apolipoprotein B mRNA editing enzyme catalytic subunit 2)
- ASB10 (ankyrin repeat and SOCS box containing 10)
- ASB15 (ankyrin repeat and SOCS box containing 15)
- ASB5 (ankyrin repeat and SOCS box containing 5)
- C10orf71 (chromosome 10 open reading frame 71)
- CACNA1S (calcium voltage-gated channel subunit alpha1 S)
- CASQ1 (calsequestrin 1)
- CASQ2 (calsequestrin 2)
- CAV3 (caveolin 3)
- CAVIN4 (caveolae associated protein 4)
- CCDC141 (coiled-coil domain containing 141)
- CKM (creatine kinase, M-type)
- CKMT2 (creatine kinase, mitochondrial 2)
- COX6A2 (cytochrome c oxidase subunit 6A2)
- CSRP3 (cysteine and glycine rich protein 3)
- DES (desmin)
- DHRS7C (dehydrogenase/reductase 7C)
- DUSP13B (dual specificity phosphatase 13B)
- DUSP29 (dual specificity phosphatase 29)
- ENO3 (enolase 3)
- ESRRB (estrogen related receptor beta)
- FBXO40 (F-box protein 40)
- FITM1 (fat storage inducing transmembrane protein 1)
- HJV (hemojuvelin BMP co-receptor)
- HRC (histidine rich calcium binding protein)
- HSPB3 (heat shock protein family B (small) member 3)
- ITGB1BP2 (integrin subunit beta 1 binding protein 2)
- KBTBD13 (kelch repeat and BTB domain containing 13)
- KLHL30 (kelch like family member 30)
- KLHL38 (kelch like family member 38)
- KLHL40 (kelch like family member 40)
- KLHL41 (kelch like family member 41)
- LDB3 (LIM domain binding 3)
- LMOD2 (leiomodin 2)
- LMOD3 (leiomodin 3)
- LRRC14B (leucine rich repeat containing 14B)
- LRRC30 (leucine rich repeat containing 30)
- LRRC39 (leucine rich repeat containing 39)
- MROH5 (maestro heat like repeat family member 5 (gene/pseudogene))
- MYBPC2 (myosin binding protein C2)
- MYF5 (myogenic factor 5)
- MYF6 (myogenic factor 6)
- MYH1 (myosin heavy chain 1)
- MYH13 (myosin heavy chain 13)
- MYH2 (myosin heavy chain 2)
- MYH4 (myosin heavy chain 4)
- MYH6 (myosin heavy chain 6)
- MYH7 (myosin heavy chain 7)
- MYH7B (myosin heavy chain 7B)
- MYH8 (myosin heavy chain 8)
- MYL1 (myosin light chain 1)
- MYL2 (myosin light chain 2)
- MYL3 (myosin light chain 3)
- MYL4 (myosin light chain 4)
- MYL7 (myosin light chain 7)
- MYO18B (myosin XVIIIB)
- MYOD1 (myogenic differentiation 1)
- MYOG (myogenin)
- MYOM1 (myomesin 1)
- MYOZ2 (myozenin 2)
- NEB (nebulin)
- NMRK2 (nicotinamide riboside kinase 2)
- NRAP (nebulin related anchoring protein)
- PGAM2 (phosphoglycerate mutase 2)
- PGPEP1L (pyroglutamyl-peptidase I like)
- PLN (phospholamban)
- POPDC2 (popeye domain cAMP effector 2)
- PPP1R3A (protein phosphatase 1 regulatory subunit 3A)
- PRSS42P (serine protease 42, pseudogene)
- PRSS44P (serine protease 44, pseudogene)
- PRSS45P (serine protease 45, pseudogene)
- PTGES3L (prostaglandin E synthase 3 like)
- PYGM (glycogen phosphorylase, muscle associated)
- RBM20 (RNA binding motif protein 20)
- RPL7P3 (ribosomal protein L7 pseudogene 3)
- SCN4A (sodium voltage-gated channel alpha subunit 4)
- SGCA (sarcoglycan alpha)
- SLN (sarcolipin)
- SMCO1 (single-pass membrane protein with coiled-coil domains 1)
- SMPX (small muscle protein X-linked)
- SMYD1 (SET and MYND domain containing 1)
- SPTB (spectrin beta, erythrocytic)
- SRL (sarcalumenin)
- STYXL2 (serine/threonine/tyrosine interacting like 2)
- SYNPO2L (synaptopodin 2 like)
- TCAP (titin-cap)
- TNNC1 (troponin C1, slow skeletal and cardiac type)
- TNNI1 (troponin I1, slow skeletal type)
- TNNT2 (troponin T2, cardiac type)
- TRDN (triadin)
- TRIM54 (tripartite motif containing 54)
- TRIM63 (tripartite motif containing 63)
- TTN (titin)
- UNC45B (unc-45 myosin chaperone B)
- VGLL2 (vestigial like family member 2)
- XIRP1 (xin actin binding repeat containing 1)
- XIRP2 (xin actin binding repeat containing 2)

Gene list: Klippel-Feil anomaly-myopathy-facial dysmorphism syndrome ORPHA:447974
